Organism: Homo sapiens
Source: ChEA3, Enrichr query co-occurrence library
Content: the 300 genes that most often appear with the factor in gene lists submitted for enrichment analysis

Co-occurring genes (291):
SLC6A2, EN1, PAX2, PITX2, PAX7, EN2, PAX3, UNCX, POU3F3, GBX2, LMX1B, LHX2, EBF3, TLX3, CACNA1A, TBX1, NR2F2, PLPPR3, BARHL2, LHX5, LHX1, PAX6, GATA3, EVX1, TFAP2A,
ONECUT2, ALX4, FOXB1, HOXD9, TBX15, HOXC4, PTP4A3, ANK1, TLX1, OSER1, POU4F1, LMX1A, NCOA3, ZIC1, HAND1, MEIS1, FOXD3, FOXC1, FOXC2, BARX1, EMX2, MAFB, TINAGL1, FZD9, PXDN,
SOX1, EBF1, IRX3, NEUROG1, NR5A1, MYOD1, HOXA7, FOXA1, NEUROG2, DMRTA2, GSX1, FOS, PAX5, EMX1, PHOX2A, PHOX2B, NFIX, IRX5, HOXB3, VAX1, DLX2, GATA2, EBF2, SOX17, SHOX2,
FOXD1, OTP, PITX1, HOXA3, IRX1, HOXA9, SP8, OTX2, SIX2, POU3F1, TBX3, EOMES, DLX1, SALL1, ZIC2, CASZ1, POU4F2, NR2E1, TBX2, HOXC10, HOXB2, LHX9, PROX1, PRDM16, EGR2,
MSX2, HOXC13, HIC1, GSC, NFATC1, RBFOX1, NRN1, NPPC, NEUROD2, FOXG1, EGR1, MEIS2, FOXF2, HHAT, LEF1, LHFPL3, MSX1, HOXB8, SCRT1, SALL3, HOXA10, SKOR1, NR4A2, HOXD10, HAND2,
OLIG2, HMX1, TBX4, OTX1, HOXB5, IRX4, BARHL1, INSM1, KLRG1, SIM1, SOX9, ESRRG, LOXL2, NTN1, HOXB13, GATA4, FEZF2, OSR2, DLK1, SIM2, HOXB7, SIX1, ISL1, DMRT3, FOXA2,
RUNX3, CYP26B1, VGLL2, HOXC8, HOXD8, HOXC9, HOXD3, BHLHE22, MECOM, HOOK2, LPAR1, MNX1, MLF2, COL2A1, ONECUT1, NPAS3, SIX3, KAZALD1, HOXD11, MOCOS, ZFHX3, AURKB, HOXB6, IRX2, MRTFA,
HOXC6, IGF2, ZIC5, GFI1, ISL2, PAX9, CYP26A1, TFAP2B, SOX2, HMX3, ZIC4, DLX3, GATA6, ATF3, PRDM13, CEBPA, DLEC1, BCL11B, GATD3, HMX2, EVX2, TFAP2C, DUSP29, TAL1, TSHZ3,
EGR3, HOXD13, PDHX, DBX1, BARX2, NEUROG3, MN1, ONECUT3, HOXB9, FGF8, WNT6, TBR1, CADPS2, FOXQ1, SOX21, WNT7B, SERPINB8, VSX2, CHD6, VAX2, IGFBP5, LHX4, LHX3, SOX14, C1QTNF1,
MEF2C, SMOC2, TCF7L2, EEF1A2, CCN1, HOXA5, TWIST1, CELSR1, RUNX1, PRRX1, POU3F2, ACTA1, NR2F1, NGFR, HOXA4, NR5A2, BHLHE40, PAX1, EFNA2, GLI2, PRDM12, LHX8, TBX5, CDKN1C, LGALS12,
TRPM2, ASCL1, WNT5A, KCNMA1, GDF15, HLX, BMP7, CBLN1, PDGFRA, FEV, HOXD12, CCND2, ZBTB16, TBX20, SOX8, KIF26B, SLIT2, CDX2, COMP, NEURL1, GFRA1, DES, JUN, HOXA2, PCDH8,
PTF1A, PRDM6, LGALSL, ADRA2A, SOX18, CAMK2B, KIF26A, PCDH17, PITX3, FOXE1, CUX2, FOXP2, TBX18, ALX1, SHH, CBX8

Transcription factor: LBX1 (ladybird homeobox 1)
